Transcription factor: FOXF2 (forkhead box F2)
Species: Homo sapiens
Database: TransmiR v3, ChIP-seq

Level 1: binding at a predicted promoter (7):
hsa-mir-12136 hsa-mir-3196 hsa-mir-3919 hsa-mir-25 hsa-mir-93 hsa-mir-7-3 hsa-mir-106b

Level 2: binding at a promoter supported by high-throughput data (1):
hsa-mir-643
